Set: voltage-gated potassium channel activity (GO:0005249)
Species: Caenorhabditis elegans
Database: WormEnrichr library GO Molecular Function AutoRIF Predicted zscore
Set type: genes predicted for the term from their co-expression with genes already linked to it

Genes (200):
dgk-1, gpa-3, mec-1, cal-4, amt-3, jph-1, DH11.5, dlk-1, cmk-1, dop-5, cdka-1, acy-1, seb-3, unc-36, unc-14, twk-2, F28E10.1, trp-2, trk-1, shk-1, pde-4, F10E7.9, ccb-1, F54E4.3, kin-1,
unc-18, C26D10.6, kin-2, dgk-5, lgc-46, ZC581.9, marc-5, T12A7.2, ubc-17, tag-180, cah-6, unc-2, unc-13, aex-3, qui-1, unc-43, arcp-1, F21D12.3, rgs-6, snt-1, rimb-1, frm-3, srsy-2, unc-10, dop-2,
fmil-1, F32B5.7, unc-58, avr-14, npr-2, camt-1, unc-25, glb-24, pde-1, egl-8, dop-1, sue-1, unc-79, syd-1, K02F2.5, prhg-1, unc-49, sipa-1, twk-43, T28D6.4, nep-11, nssp-70, mgl-3, egl-2, F54G2.1,
lgc-39, lge-1, apt-9, klp-4, twk-17, atln-2, gpcp-1, pghm-1, saeg-1, egl-21, snt-4, clip-1, lin-14, kcnl-1, bug-1, aat-5, dgk-3, eat-4, unc-80, lev-10, rbf-1, gpa-7, gbb-2, sol-1, glr-1,
ncx-4, rga-6, dop-3, H10E21.5, madd-4, C03H5.6, nca-2, shl-1, unc-104, unc-7, jip-1, sbt-1, K05F1.6, ceh-18, VM106R.1, unc-1, tpa-1, glb-25, gbb-1, trp-1, hif-1, dmsr-8, glc-3, cest-19, pll-1,
pdfr-1, glr-5, nhr-1, tyra-3, cha-1, mec-18, Y54G2A.26, lec-3, sad-1, gar-1, tax-6, mfsd-6, ZK265.7, egl-19, pitp-1, mgl-2, plc-1, kcnl-3, daf-5, ptl-1, ptp-3, nep-26, unc-73, inx-1, npr-3,
olrn-1, jnk-1, dyc-1, lgc-58, tbc-16, unc-17, cpna-5, kin-29, daf-37, nrx-1, tom-1, cab-1, acy-2, flp-1, rhgf-1, H01G02.3, lim-9, unc-77, ckr-2, W05H12.1, unc-103, kvs-3, ilcr-1, nlp-8, T13H5.1,
scd-2, clh-2, nlp-14, abts-3, tmc-1, nrsn-1, H11E01.3, unc-41, frm-8, pdf-1, slo-2, gar-2, rab-3, ida-1, nep-21, slo-1, mpz-1, unc-9, rpy-1, exp-2, dyn-1, lgc-56, dmsr-1, kcc-2, T28D6.5
